# epidermal nevus

Organism: Xenopus laevis
Source: Alliance of Genome Resources disease annotations
Evidence codes: IEA electronic annotation

A skin disease characterized by localized epidermal thickening with hyperpigmentation that develops at or shortly after birth.

Associated genes (7):
- nras.L (neuroblastoma RAS viral (v-ras) oncogene homolog L homeolog): implicated via orthology, IEA based on NRAS (Hsa)
- pik3ca.L (phosphatidylinositol-4,5-bisphosphate 3-kinase catalytic subunit alpha L homeolog): implicated via orthology, IEA based on PIK3CA (Hsa)
- nek9.L (NIMA-related kinase 9 L homeolog): implicated via orthology, IEA based on NEK9 (Hsa)
- hras.L (HRas proto-oncogene, GTPase L homeolog): implicated via orthology, IEA based on HRAS (Hsa)
- pik3ca.S (phosphatidylinositol-4,5-bisphosphate 3-kinase catalytic subunit alpha S homeolog): implicated via orthology, IEA based on PIK3CA (Hsa)
- fgfr3.L (fibroblast growth factor receptor 3 (achondroplasia, thanatophoric dwarfism) L homeolog): implicated via orthology, IEA based on FGFR3 (Hsa)
- fgfr3.S (fibroblast growth factor receptor 3 (achondroplasia, thanatophoric dwarfism) S homeolog): implicated via orthology, IEA based on FGFR3 (Hsa)

Identifier: DOID:0111162
Synonyms: epidermal naevus; nonepidermolytic keratinocytic nevus
Parent terms: is a skin disease; is a Nevus
